# DNA-templated transcription initiation

Organism: Rattus norvegicus
Source: Gene Ontology annotations
Aspect: biological process
Evidence codes: IBA biological aspect of ancestor; IDA direct assay; IEA electronic annotation; ISO sequence orthology

The initial step of transcription, consisting of the assembly of the RNA polymerase preinitiation complex (PIC) at a gene promoter, as well as the formation of the first few bonds of the RNA transcript. Transcription initiation includes abortive initiation events, which occur when the first few nucleotides are repeatedly synthesized and then released, and ends when promoter clearance takes place.

Genes annotated directly (6):
- Gtf2b (general transcription factor IIB): involved in, IEA; IBA
- Myc (MYC proto-oncogene, bHLH transcription factor): involved in, IDA PMID:3306601
- Ncoa6 (nuclear receptor coactivator 6): involved in, ISO
- Rrn3 (RNA polymerase I transcription factor RRN3): acts upstream of or within, ISO
- Tbpl1 (TATA-box binding protein like 1): involved in, IEA; IBA
- Tbpl2 (TATA box binding protein-like 2): involved in, IEA; IBA

Genes annotated directly: involved in, IEA (12):
Polr2d, Tbp, Taf9b, Brf2, Polr3h, Taf4b, Brf1, Taf1, Taf9, Polr2g, Crcp, Polr1f

Genes annotated directly: involved in, IEA; ISO (8):
- Taf7 (TATA-box binding protein associated factor 7)
- Rsf1 (remodeling and spacing factor 1)
- Taf6 (TATA-box binding protein associated factor 6)
- Taf10 (TATA-box binding protein associated factor 10)
- Smarca5 (SNF2 related chromatin remodeling ATPase 5)
- Taf4 (TATA-box binding protein associated factor 4)
- Taf5 (TATA-box binding protein associated factor 5)
- Taf12 (TATA-box binding protein associated factor 12)

Further genes annotated to more specific terms (177):
Aicda, Apex1, Apobec1, Apobec2, Arid5b, Armc5, Ash2l, Atad2, Atad2b, Atf2, Baz2a, Brd7, Cavin1, Ccnh, Cdk7, Ctcfl1, Dpy30, Dr1, Egr1, Eloa, Elob, Eloc, ENSRNOG00000064241, Ep300, Ercc2,
Ercc3, Esr1, Fam47a, Fam47e, Glyr1, Gtf2a1, Gtf2a1l, Gtf2a2, Gtf2e1, Gtf2e2, Gtf2f1, Gtf2f2, Gtf2h1, Gtf2h2, Gtf2h3, Gtf2h5, Gtf3c1, Gtf3c2, Gtf3c3, Gtf3c4, Gtf3c5, Gtf3c6, Hemk2, Ints1, Ints10,
Ints11, Ints12, Ints13, Ints14, Ints15, Ints2, Ints3, Ints4, Ints5, Ints6, Ints7, Ints8, Ints9, Kat7, Kat8, Kdm1b, Kdm2a, Kdm5a, Kmt2a, Lcor, Lipe, LOC102552474, LOC120098305, LOC120103497, LOC134483117,
LOC134483124, LOC134483125, LOC134483147, LOC134483148, LOC134483149, LOC134483161, LOC134483171, LOC134483182, LOC134483184, LOC134483213, LOC134483217, LOC134483230, LOC134483254, LOC134483256, LOC134483257, LOC134483481, LOC134483489, LOC134483490, LOC134483577, LOC134483586, LOC134483598, LOC134483601, Macroh2a1, Maz, Med8,
Men1, Mnat1, Myocd, Nfkbiz, Noc2l, Nr3c1, Ogg1, Pabpc1l, Padi2, Phf2, Polr1c, Polr1d, Polr1e, Polr1g, Polr2a, Polr2b, Polr2c, Polr2e, Polr2f, Polr2h, Polr2i, Polr2j, Polr2k, Polr2l, Polr2m,
Polr3a, Polr3b, Polr3c, Polr3d, Polr3e, Polr3f, Polr3g, Polr3k, Polrmt, Ppp2ca, Ppp2r1a, Prmt3, Rbbp5, Rbm14, Rbx1, Sgf29, Sirt7, Slc25a2, Smarca4, Smarcb1, Smarcd1, Snapc5, Sphk2, Spi1, Taf11,
Taf11l1, Taf13, Taf1b, Taf1c, Taf2, Taf3, Taf6l, Taf7l, Taf8, Taf8l1, Tet1, Tet2, Tet3, Tfam, Tfb1m, Tfb2m, Tp53, Trmt112, Ttf1, Ubtf, Ubtfl2, Usp21, Vps72, Wbp2, Wdr5,
Zmpste24, Znhit1

Identifier: GO:0006352
Synonyms: DNA-dependent RNA polymerase complex assembly at promoter; DNA-dependent transcription, initiation; DNA-templated transcription, initiation; initiation of DNA-dependent transcription; initiation of transcription, DNA-dependent
Parent terms: is a RNA biosynthetic process; part of DNA-templated transcription
Child terms with annotated genes: DNA-templated transcription open complex formation (1); DNA-templated transcriptional start site selection (1); transcription initiation at RNA polymerase I promoter (15); transcription initiation at RNA polymerase II promoter (157); transcription initiation at RNA polymerase III promoter (25); transcription initiation at mitochondrial promoter (4); transcription preinitiation complex assembly (38)
